Gene list: chickens
Species: Homo sapiens
Database: Harmonizome dataset Phosphosite Textmining Biological Term Annotations
Set type: biological term
Association: protein-biological term associations by occurrence of biological term in abstracts of publications describing phosphosite on protein
Measurement: association by text-mining

Genes (107):
PPP1R12A PPP1R14C KCNMA1 RELA NBN REL SH3BP2 SNAI1 DAB1 JUN L1CAM NFIL3 WWTR1 YAP1 KDR CAMK2G PIK3AP1 PBK MYLK MCAM H3C1 MAPK3 LIMK1 NFKBIA PPP1R14A
PLCG1 ACACA AKT2 ADAM12 IGF2BP1 CENPA DAPP1 NEFM CHEK1 HCLS1 NCOA1 CDK1 CENPT ITPR2 AICDA PPP1R14B H3-3A CAMK4 RASGRP3 MYH9 DCC HSPB1 PXN EEF2 PDX1
POU1F1 ITPR1 CNN1 EEF2K CDK2 MYC ABL1 KNL1 PFN1 SRC CACNA1B CSNK2B PRKAA1 CTCF CTNNB1 SYK STAT5A ITGB3 POLR2A CRK BTK GSK3B MARCKS MAFA NEUROG2
GAB2 RRAS BRAF DYNC1LI1 DSN1 MYH10 MYL12B GSK3A E2F4 ETS1 OCLN MYL2 MAPK1 PLCG2 FANCG MYB MYL9 PTK2 CALD1 GAP43 CARD11 ENAH LBR HNRNPC MYBPC3
VCL NPM1 PRKD1 ITGB1 MBP PRL LMNB2
